Organism: Homo sapiens
Source: Rat Genome Database disease ontology annotations
Evidence codes: IAGP association of genotype and phenotype

Genes annotated directly (1):
- NDUFAF5 (NADH:ubiquinone oxidoreductase complex assembly factor 5): IAGP from ClinVar; IAGP from OMIM; IAGP from ClinVar PMID:16199547; 3 more

Disease: nuclear type mitochondrial complex I deficiency 16
A nuclear type mitochondrial complex I deficiency that has material basis in homozygous or compound heterozygous mutation in the NDUFAF5 gene on chromosome 20p12.1.
Identifier: DOID:0112096
Synonyms: MC1DN16; NDUFAF5-RELATED CONDITION
Parent terms: is a autosomal recessive disease; is a nuclear type mitochondrial complex I deficiency
